# TCF7

Organism: Homo sapiens
Source: Enrichr library Enrichr Submissions TF-Gene Coocurrence
Set type: genes that most often occur with a transcription factor in gene lists submitted by users
Resource: http://amp.pharm.mssm.edu/Enrichr

Genes (299):
CD83 CXCR4 TGFBR2 S100A4 GATA3 SLC2A3 DPYSL2 DLC1 ITM2A FOSB BCL6 BTG1 SMIM29 PTGER4 XBP1 DGKA SPATA13 BCL2L11 CD8A ITGB2 AKAP12 PTPRC CD247 CTDSP2 PHLDA1
FGFR1 CHST11 SLFN5 EGR2 ICAM1 TFRC EOMES HECA ADGRG1 NAV2 TRAF1 PREX1 BCL11B IL2RG EEIG1 HHAT CAMK4 IER2 CD3E CD74 ZFP36 BASP1 NFKBIA HES1 DPP4
NR3C1 LGALS3 TCF4 ATP1B1 DDIT4 TGM2 SERPINE2 NR4A2 PRNP STAT1 CYFIP2 CD7 MARCKSL1 ABLIM1 RARA LEF1 JUNB TRIB2 KLF4 AURKB ETS1 FCMR IGF1R RAC2 S1PR1
SULF2 PGF ADAM19 LCK ITM2C MTSS1 SLC40A1 SOCS3 FN1 MLF2 GADD45B SATB1 IL1B ADGRE5 ST6GAL1 HMOX1 DUSP5 HOOK2 VCAN TSC22D3 PRDM1 BCL3 POLR1G LCP1 IL6ST
IRF1 MYC ACTN1 FOXP1 ZFP36L1 ETV5 IRF8 ISG20 PTCH1 CEBPB ID2 ADM EMB CDKN1A MRTFA TENT5C CRIP1 MEF2C ARHGEF3 IFITM3 ITGA6 BCL11A SRGN SPOCK2 MAFB
SPP1 LOXL2 PIM1 CCR7 ITK CTSC SLC7A5 EGR1 AXIN2 TGFBI MCAM SOCS2 HMGA1 NFATC1 ITGA5 DDR2 PRKCH PRG2 RASGRP1 PRKCB CCND1 LGALS1 ZFP36L2 RORA CEBPD
PIK3CD FANCA CNN2 ITGB7 PXDN SELENOP PDPK1 THBS1 TGFBR3 GAS7 MYB UCP2 EGR3 FYB1 NIBAN1 DUSP2 PMAIP1 SELL PLAUR CXCL12 BIRC3 PPP1R16B FOSL2 SGK1 RGS10
EVL ZAP70 TUBA4A CCL5 PTP4A3 VIM KLF2 IL7R RGS2 NFATC2 NOTCH1 IKZF1 TINAGL1 HSPB1 BACH2 ID1 CD6 CADM1 ALOX5AP VEGFA EBF1 SMAD3 HOOK1 CD3D LRIG1
FOXO1 STAT4 TNFRSF1B CD3G ANK1 FYN ABTB3 RASGRP2 AHNAK NDRG1 AFF3 FOXO3 PTGS2 ID3 RIPOR2 FXYD5 BCL2 SLC16A3 DUSP1 CXCL10 FOS NES RGS16 SEMA7A TNFAIP3
TRIB1 RGCC TPM1 CD52 PIK3R1 ST3GAL1 PMEPA1 DNPEP PIK3IP1 CD82 IGFBP4 TRAF3 COTL1 CD44 SERPINE1 EPAS1 SPRY1 BTG2 CCND2 TXNIP ANXA1 NCOA3 RUNX1 SORL1 IL2RB
KLF6 RASSF5 MT2A CD4 PLAC8 LTB IL16 EFNA2 SOX9 CD27 ARID5B IER3 RUNX3 CLU ITGA4 CD2 HBEGF SERPINB8 BHLHE40 FKBP5 JUN CD96 CTSS LAPTM5 DUSP4
MAFF NT5E DUSP6 TCF7L2 DHRS3 KIT PKN1 TGFB1 CORO1A CD9 IFITM1 CELSR1 LITAF IGFBP3 SMAD7 S100A6 JAG1 NR4A1 SOX4 GPR183 CD55 RUNX2 ATF3 ARL4C
